# mmu-miR-709

Organism: Mus musculus
Source: DIANA-TarBase v9

Targets supported by HITS-CLIP (2):
- Cpne3 (copine III)
- Mospd2 (motile sperm domain containing 2)

Targets supported by Western Blot (3):
Akt1 Myc Rasgrf1
